Organism: Rattus norvegicus
Source: Gene Ontology annotations
Aspect: cellular component
Evidence codes: IBA biological aspect of ancestor; IDA direct assay; IEA electronic annotation; ISO sequence orthology; ISS sequence or structural similarity; NAS non-traceable author statement

Genes annotated directly (35):
- Sem1: part of, NAS PMID:37228199; IBA; IEA; ISO
- Psma7: part of, NAS PMID:37228199; ISO
- Psmb2: part of, NAS PMID:37228199; IEA; ISO
- Psmb5: part of, NAS PMID:37228199; ISO
- Psmd11: part of, NAS PMID:37228199; ISO
- ENSRNOG00000070269: part of, IEA
- Psmc4: part of, NAS PMID:37228199; ISO
- Psmb4: part of, NAS PMID:37228199; ISO
- Psmd2: part of, NAS PMID:37228199; IEA; ISO
- Psmd14: part of, NAS PMID:37228199; IEA; ISO
- Psma6: part of, NAS PMID:37228199; ISO
- Psmc5: part of, NAS PMID:37228199; ISS; IEA; ISO
- Psmb1: part of, NAS PMID:37228199; IEA; ISO
- Psmb11: part of, IEA
- Adrm1: part of, NAS PMID:37228199; ISS; ISO
- Psmb6l1: part of, IEA
- Psmb3: part of, NAS PMID:37228199; ISO
- Psmb6: part of, NAS PMID:37228199; IEA; ISO
- Psmc6: part of, NAS PMID:37228199; IEA; ISO
- Hspb1 (heat shock protein family B (small) member 1): part of, IDA PMID:12897149
- Psma4: part of, NAS PMID:37228199; IEA; ISO
- Psma2: part of, NAS PMID:37228199; ISO
- Psmd1: part of, NAS PMID:37228199; IEA; ISO
- Psmd8: part of, NAS PMID:37228199; IEA; ISO
- Psmb7: part of, NAS PMID:37228199; IEA; ISO
- Psma3: part of, NAS PMID:37228199; ISO
- Psma5: part of, NAS PMID:37228199; ISO
- Psmd13: part of, NAS PMID:37228199; IEA; ISO
- Psma1: part of, NAS PMID:37228199; IEA; ISO
- Psmc2: part of, NAS PMID:37228199; ISO
- Psmc1: part of, NAS PMID:37228199; ISO
- Psmb9: part of, IDA PMID:11295489; IEA; ISO
- Psmc3: part of, NAS PMID:37228199; IEA; ISO
- Slc10a2 (solute carrier family 10 member 2): part of, IDA PMID:15304498
- Psmd7: part of, NAS PMID:37228199; ISO

Genes annotated directly: part of, ISO (12):
Psmd6, Prickle1, Ubr1, Psmd4, Psmd12, Psme1, Zfand2b, Zfand2a, Dnajb2, Psme3, Psmd10, Psme2

Genes annotated directly: part of, IEA; ISO (4):
- Psmb10
- Psmb8
- Psmd3
- Vcp (valosin-containing protein)

Further genes annotated to more specific terms (9):
Ide, LOC100362709, Psma8, Psmb3l2, Psmd5, Psmd9, Psme4, Ubqln4, Uchl5

GO term: proteasome complex
A large multisubunit complex which catalyzes protein degradation, found in eukaryotes, archaea and some bacteria. In eukaryotes, this complex consists of the barrel shaped proteasome core complex and one or two associated proteins or complexes that act in regulating entry into or exit from the core.
Identifier: GO:0000502
Synonyms: proteasome
Parent terms: is a intracellular protein-containing complex; is a endopeptidase complex
Child terms with annotated genes: proteasome core complex (22); proteasome accessory complex (26); nuclear proteasome complex (2); cytosolic proteasome complex (7); spermatoproteasome complex (5)
